GO term: N-glycan processing to lysosome
Species: Bos taurus
Database: Gene Ontology annotations
Description: The modification of high-mannose N-glycans by UDP-N-acetylglucosamine-lysosomal-enzyme N-acetylglucosaminephosphotransferase and the subsequent removal of the N-acetylglucosamine residues yielding mannose-6-P that occurs in the ER-Golgi apparatus to N-glycans destined for the lysosome.
Identifier: GO:0016256
Parent terms: is a N-glycan processing; part of protein targeting to lysosome
Aspect: biological process
Evidence codes: IBA biological aspect of ancestor; IEA electronic annotation

Genes annotated directly (1):
- GNPTAB (N-acetylglucosamine-1-phosphate transferase subunits alpha and beta): involved in, IBA; IEA
